GO term: N-acetylglucosamine-6-sulfatase activity
Species: Rattus norvegicus
Database: Gene Ontology annotations
Description: Catalysis of the hydrolysis of the 6-sulfate group of the N-acetyl-D-glucosamine 6-sulfate units of heparan sulfate and keratan sulfate.
Identifier: GO:0008449
Synonyms: N-acetylglucosamine-6-sulphatase activity
Parent terms: is a sulfuric ester hydrolase activity
Aspect: molecular function
Evidence codes: IBA biological aspect of ancestor; IDA direct assay; IEA electronic annotation; ISO sequence orthology; ISS sequence or structural similarity

Genes annotated directly (3):
- Gns (glucosamine (N-acetyl)-6-sulfatase): enables, IDA PMID:3161730; IEA; ISO
- Sulf2 (sulfatase 2): enables, IEA; IBA; ISO
- Sulf1 (sulfatase 1): enables, IEA; ISS; IBA; ISO
